# Mitochondrial complex I assembly model OXPHOS system

Organism: Homo sapiens
Source: miEAA, miRPathDB WikiPathways mature

microRNAs (4):
- hsa-miR-591
- hsa-miR-3132
- hsa-miR-6755-5p
- hsa-miR-197-5p
